Gene list: PMC4547750 F4
Species: Homo sapiens
Database: Enrichr library PFOCR Pathways 2023
Study: PMC4547750
Set type: genes read from a pathway figure of a published paper
Resource: https://pfocr.wikipathways.org/

Genes (11):
CDC25A, CDC25B, CDC25C, DUSP1, DUSP14, DUSP22, DUSP3, DUSP7, MTOR, STYXL2, TNF
